Relations of Homo sapiens TMTC4 in curated interaction databases, through Pathway Commons

TMTC4 interacts with ARL8B (BioGRID) [PMID 33961781]; CANX (BioGRID) [PMID 35271311]; CCDC40 (IntAct/BioGRID) [PMID 28514442, 33961781]; CD79B (IntAct/BioGRID) [PMID 28514442, 33961781]; CDH17 (BioGRID) [PMID 33961781]; CDH23 (BioGRID) [PMID 33961781]; CDH8 (IntAct/BioGRID) [PMID 28514442, 33961781]; CES3 (IntAct/BioGRID) [PMID 28514442, 33961781]; CHRNA4 (BioGRID) [PMID 33961781]; CLGN (BioGRID) [PMID 33961781]; CLSTN1 (BioGRID) [PMID 33961781]; COL1A1 (BioGRID) [PMID 26186194, 33961781]; CRELD1 (BioGRID) [PMID 33961781]; CSGALNACT2 (IntAct/BioGRID) [PMID 28514442, 33961781]; CSNK1D (BioGRID) [PMID 33961781]; DUSP14 (BioGRID) [PMID 33961781]; EDEM2 (IntAct/BioGRID) [PMID 28514442, 33961781]; ELAVL1 (BioGRID) [PMID 19322201]; FYN (BioGRID) [PMID 33961781]; GORASP1 (IntAct/BioGRID) [PMID 28514442, 33961781]; H2AC20 (BioGRID) [PMID 33961781]; HEPHL1 (BioGRID) [PMID 33961781]; HERC3 (BioGRID) [PMID 26186194]; HNF4A (BIND) [PMID 14988562]; LRRC15 (BioGRID) [PMID 33961781].
TMTC4 interacts with LRRC55 (BioGRID) [PMID 33961781]; NEUROG3 (IntAct/BioGRID) [PMID 28514442, 33961781]; NPHS1 (BioGRID) [PMID 33961781]; NR4A1 (IntAct/BioGRID) [PMID 28514442, 33961781]; NRG1 (IntAct/BioGRID) [PMID 26186194, 28514442, 33961781]; NUP62 (BioGRID) [PMID 33961781]; NXF1 (BioGRID) [PMID 22658674]; OPALIN (BioGRID) [PMID 33961781]; OS9 (IntAct/BioGRID) [PMID 28514442, 33961781]; OSTM1 (BioGRID) [PMID 33961781]; PCDH12 (IntAct/BioGRID) [PMID 28514442, 33961781]; PCDHGC5 (BioGRID) [PMID 33961781]; PEX19 (IntAct/BioGRID) [PMID 26186194, 28514442, 33961781]; PLCD1 (BioGRID) [PMID 33961781]; PMEL (IntAct/BioGRID) [PMID 28514442, 33961781]; RHEX (IntAct/BioGRID) [PMID 26186194, 28514442, 33961781]; S100A2 (BioGRID) [PMID 33961781]; SCN3B (IntAct/BioGRID) [PMID 28514442, 33961781]; SELENBP1 (BioGRID) [PMID 33961781]; SLC51B (BioGRID) [PMID 33961781]; SLC6A15 (IntAct/BioGRID) [PMID 28514442, 33961781]; SNX12 (BioGRID) [PMID 33961781]; SYP (IntAct/BioGRID) [PMID 28514442, 33961781]; TP53 (BioGRID) [PMID 32807901]; TXNDC15 (IntAct/BioGRID) [PMID 26186194, 28514442, 33961781].
TMTC4 interacts with VSIG8 (BioGRID) [PMID 33961781].